Organism: Mus musculus
Source: miEAA, miRTarBase mature

microRNAs (4):
mmu-miR-466i-3p, mmu-miR-329-3p, mmu-miR-758-3p, mmu-miR-362-3p

microRNA set: Arl5b
